Organism: Homo sapiens
Source: miEAA, miRPathDB GO Biological process mature

microRNAs (2):
- hsa-miR-193a-3p
- hsa-miR-96-5p

microRNA set: synaptic transmission GABAergic
